# mmu-miR-497-5p

Organism: Mus musculus
Source: RegNetwork

Targets (1160):
1700018B08Rik, 1700025G04Rik, 5031410I06Rik, 5430421N21Rik, Aars1, Aatk, Abcc5, Abcg4, Abhd13, Abl2, Abtb2, Accsl, Acox1, Acsl1, Acsl4, Actr1a, Actr2, Acvr2a, Adamts18, Adamts5, Adamtsl3, Adgrb1, Adgrl1, Adgrl2, Adissp,
Adrb2, Aff4, Afg3l2, Agbl5, Ago1, Ago4, Agps, Ahcyl2, Ahi1, AI316807, AI837181, Ak4, Akap11, Akap7, Akap9, Akt3, Amer1, Amotl1, Amotl2, Anapc15, Angel1, Ank2, Ankfy1, Ankib1, Ankrd13b,
Ankrd34c, Ankrd46, Anks1, Ap2a1, Ap3b1, Apln, Apol9a, App, Appl1, Aqp11, Arcn1, Arf3, Arfgap2, Arhgap12, Arhgap20, Arhgap26, Arhgap33os, Arhgap35, Arhgef12, Arhgef9, Arid1b, Arid4b, Arih1, Arl2, Arl3,
Arl8b, Armcx2, Armcx6, Armh3, Arpp21, Asb1, Ash1l, Asph, Asxl2, Atf7ip2, Atg14, Atmin, Atn1, Atp13a3, Atp1b4, Atp2b2, Atp6v1a, Atp6v1b2, Atp6v1f, Atp7a, Atxn1l, Atxn2, Atxn7l2, Atxn7l3, Atxn7l3b,
Avl9, AW549877, AW551984, Axin2, B3galt1, B4galt1, B4galt7, Bace1, Bach2, Bag4, Bag5, Baiap2, Baz2a, BC018242, BC125332, Bckdk, Bcl2, Bcl2l2, Bcl7a, Bcl7b, Bcr, Bdnf, Bfar, Bicd1, Bicd2,
Bin1, Bloc1s6, Bmpr1a, Bmx, Borcs6, Bptf, Braf, Bri3, Brms1l, Btaf1, Btg2, Btla, Btrc, C1ql3, C77370, Ca14, Cab39, Cacna1e, Cacna1i, Cacna2d1, Cacnb4, Cacul1, Cadm1, Calcr, Calm1,
Camkv, Camsap2, Camta1, Capn6, Capns1, Caprin1, Capza2, Capza3, Card10, Carm1, Cask, Caskin1, Casr, Cbx4, Cbx5, Cbx6, Cc2d1b, Ccdc28a, Ccdc6, Ccn4, Ccnd1, Ccnd2, Ccnd3, Ccne1, Ccnjl,
Ccnt2, Ccnyl1, Cd164, Cd177, Cd28, Cd2ap, Cd40, Cd59a, Cda, Cdc25a, Cdc27, Cdc37l1, Cdc42ep2, Cdc42se2, Cdc6, Cdca4, Cdca5, Cdh11, Cdk12, Cdk17, Cdk5r1, Cdk8, Cds2, Cdv3, Cdx2,
Cebpzos, Cep152, Cep192, Cep85, Chac1, Chd5, Chd6, Chd9, Chek1, Chga, Chordc1, Chpf2, Chst8, Chtf8, Ciapin1, Cinp, Clasrp, Cldn1, Cldn12, Cldn2, Clock, Clspn, Cluh, Cnih2, Cnksr2,
Cnn1, Cnot1, Cnot6, Cntnap1, Cobll1, Col12a1, Col24a1, Colec10, Commd9, Cops2, Cops7a, Cops7b, Cpd, Cpeb2, Cpeb3, Crebl2, Crebrf, Crisp2, Crk, Crkl, Crtac1, Crtc3, Csde1, Csf1, Csf2,
Csnk1g1, Csrnp2, Ctdspl, Ctr9, Cttnbp2nl, Cul2, Cxcl12, Cyb561, Cyb5rl, Cyp26b1, D430041D05Rik, Dach1, Dcaf10, Dcaf5, Dcaf7, Dcbld2, Dclk1, Dclk2, Dcp1a, Dctn5, Dcun1d4, Ddx1, Ddx19b, Ddx3x, Ddx49,
Dedd, Dennd1b, Depdc1b, Dhdds, Dhrs13, Dicer1, Dixdc1, Dlk1, Dll1, Dll4, Dmc1, Dmtf1, Dmtn, Dnaja2, Dnajc25, Dnajc5, Dock2, Dolpp1, Dpf2, Dph3, Dpp9, Dsel, Dtna, Dusp3, Dync1i1,
Dynll2, Dyrk1b, E2f3, E2f7, Eda, Egln2, Egln3, Ehhadh, Ehmt1, Eif2b2, Eif2b5, Eif3a, Eif4b, Eif4e, Eif4g1, Eif4g2, Eif4h, Eif5b, Elac1, Ell, Elmo2, Eln, Emx1, En2, Enah,
Enc1, Ensa, Entpd1, Entpd7, Entrep2, Epb41l4b, Epha1, Epha7, Erc1, Erc2, Erlin2, Esrra, Esrrg, Etfrf1, Etnk1, Etv3, Evi5, Exoc6b, Extl3, Eya1, Ezh1, F11r, Faim, Fam135a, Fam168b,
Fam171a1, Fam171a2, Fam219b, Fam78b, Fam91a1, Fastk, Fat3, Fbxl2, Fbxl20, Fbxo21, Fbxo27, Fbxo33, Fchsd1, Fchsd2, Fcsk, Fermt2, Fgf20, Fgf7, Fgfr1, Ficd, Fkbp5, Flrt3, Fnbp1l, Fndc8, Fnip1,
Fosl1, Fosl2, Foxg1, Foxp2, Frmd4a, Frmpd1, Fryl, Fsd1, Fubp1, Furin, Fzd3, G0s2, G2e3, Gad1, Gad2, Garem1, Gatad2a, Gcc2, Gcnt7, Gcsam, Gga2, Gga3, Ghr, Gigyf1, Git1,
Glud1, Gm2192, Gna12, Gna13, Gnai3, Gnal, Gnaq, Gnat1, Golga1, Gorasp2, Gosr2, Gpat4, Gpatch8, Gpc6, Gper1, Gpn1, Gpr137, Gpr153, Gpr174, Gpr63, Gpsm3, Gramd2b, Grin1, Grk2, Grm7,
Gse1, Gsk3b, Gskip, Hapstr1, Has2, Hdc, Hdgf, Hectd1, Hectd4, Helz, Herc3, Hgf, Higd1a, Hira, Hmga1, Hmga1b, Hmga2, Hnrnpa1, Hnrnpa2b1, Homer3, Hoxa10, Hoxa3, Hpcal4, Hs3st3b1, Hs6st1,
Hsd17b7, Hspa4l, Hspg2, Htr4, Hus1, Hycc1, Ica1, Icam1, Icmt, Ifng, Ifnk, Ihh, Il10ra, Il25, Inpp1, Inpp5j, Insr, Ints6l, Ip6k1, Irak2, Irf2bp2, Irf2bpl, Islr, Isoc1, Ist1,
Itga10, Itgb4, Itpr1, Itsn2, Jade2, Jarid2, Kalrn, Kank1, Katnb1, Kbtbd2, Kbtbd4, Kcna1, Kcnab1, Kcnc1, Kcnc2, Kcnc4, Kcnj2, Kcnn4, Kctd1, Kctd8, Kdr, Kdsr, Kif13a, Kif1b, Kif1c,
Kif21a, Kif5a, Kif5c, Kl, Klc2, Klc4, Klhdc10, Klhl18, Klhl26, Kmt2a, Kmt2c, Kpna1, Krabd3, Kremen1, Krt14, Ky, Lage3, Lalba, Lamc1, Lats1, Lats2, Lcor, Lcorl, Ldoc1, Lhfpl4,
Lhx6, Lin28b, Lipe, Litaf, Llgl2, Lman2l, Lmod1, Lnpep, Lonrf3, Lpp, Lrig1, Lrig2, Lrp1b, Lrp2, Lrp6, Lrrc32, Lrrc58, Lrrfip2, Lrrn3, Lsm11, Lurap1l, Luzp1, Lypla2, Lyzl4, Macf1,
Man2a1, Man2a2, Map2k1, Map3k3, Map3k4, Map4, Map7, Mapk1ip1l, Mapk3, Mapk7, Mapk8, Mapk9, Mapkap1, Mapre1, Marchf4, Mecp2, Med1, Med13, Med26, Metap1, Mfn2, Mgat4a, Mgp, Mink1, Mknk1,
Mllt6, Mlycd, Mmd, Mmp24, Mms22l, Mnt, Mob3b, Mob4, Mov10, Mpdu1, Mphosph9, Mpp7, Mras, Mtch2, Mtfr1l, Mtm1, Mtmr3, Mtmr4, Mtpn, Myadm, Myb, Mycl, Mylk, Myo1c, Myt1l,
N4bp1, Naa15, Nat8l, Nav1, Nckipsd, Ncs1, Ndnf, Ndor1, Nebl, Necab3, Nectin1, Nf1, Nf2, Nfatc2, Nfatc3, Nfya, Nfyb, Nlgn1, Nlrp4f, Noazfp, Nol4l, Npr2, Nr6a1, Nrarp, Nrbp1,
Nrn1, Nrp2, Nsg1, Nuak1, Nudt4, Nudt7, Nufip2, Nup210, Nup50, Nxph1, Ocrl, Odz2, Odz3, Ogt, Olfm3, Omg, Onecut2, Osbpl7, Otub1, Otud4, Otud6b, Otud7b, Otx1, P2rx6, P4htm,
Pacc1, Pacsin3, Pafah1b1, Pafah1b2, Pak1, Pak5, Pam, Pappa, Pappa2, Paqr8, Parp14, Parvb, Patj, Pbx3, Pcbp4, Pcdh17, Pcdh9, Pcdha1, Pcdha10, Pcdha11, Pcdha12, Pcdha2, Pcdha3, Pcdha4, Pcdha5,
Pcdha6, Pcdha7, Pcdha8, Pcdha9, Pcdhac1, Pcdhac2, Pcf11, Pcmt1, Pcnx1, Pcsk5, Pdap1, Pdcd4, Pdia6, Pdik1l, Pdk4, Pdlim5, Pdzd8, Pecam1, Peli2, Peli3, Pex13, Pex5, Phf13, Phf19, Phf20,
Phf21a, Phip, Phkb, Phlda3, Phlpp2, Pi4kb, Pias1, Pid1, Pik3r1, Pikfyve, Pim1, Pip4p1, Pip4p2, Pitpna, Pkdcc, Pkib, Pla2g15, Plcd4, Plch2, Pld3, Plekha1, Plekhh1, Plekhm3, Plpp1, Plpp3,
Plrg1, Plxna2, Plxnb1, Plxnc1, Pnisr, Pnma3, Pnpla6, Polr2h, Polr3f, Pom121, Pou5f1, Ppfia2, Ppfia3, Ppif, Ppig, Ppm1a, Ppm1d, Ppm1e, Ppp1r11, Ppp1r16b, Ppp2r1a, Ppp2r5c, Ppp3cb, Ppp6c, Ppp6r3,
Prdm4, Prkaca, Prkar2a, Prkg1, Prr14l, Prrc2c, Prx, Pskh1, Psme3, Psme4, Pth, Pthlh, Ptpn3, Ptpn4, Ptprd, Ptprj, Ptprr, Qki, Rab11fip2, Rab14, Rab31, Rab4b, Rab6a, Rab9b, Rad23b,
Rad51d, Rad9a, Raf1, Ralgapb, Ranbp10, Ranbp3, Rap2c, Rapgef1, Rapgef2, Rapgefl1, Rarb, Rasef, Rasgef1b, Rasl12, Rassf2, Rassf4, Rassf5, Rassf8, Rbbp5, Rbbp6, Rbfox2, Rbm6, Rbms2, Reck, Reln,
Ret, Retreg2, Rfx2, Rfx5, Rgp1, Rgr, Rictor, Rlim, Rnf10, Rnf111, Rnf125, Rnf138, Rnf144b, Rnf24, Rnf41, Rnf43, Rnf5, Rock2, Rpl22, Rreb1, Rs1, Rsbn1, Rsf1, Rspo3, Rsrc2,
Rtf1, Rtl3, Rtl8a, Rtl8b, Rtn3, Rubcn, Rubcnl, Runx1t1, Rybp, Sall1, Sall3, Sall4, Samd10, Samd8, Satb2, Scaf11, Scd1, Scg3, Scg5, Scn4b, Scn8a, Scoc, Sdad1, Sdf2, Sec24a,
Seh1l, Sel1l3, Selenoi, Sema3a, Sema6d, Septin11, Serbp1, Serinc3, Sesn1, Sestd1, Setd3, Sgk1, Sgms1, Sh3bgrl2, Sh3bp2, Sh3gl2, Shcbp1, Shfl, Shld1, Shoc2, Shroom1, Siah1a, Siah1b, Sidt2, Sik1,
Sil1, Sinhcaf, Sipa1l2, Six4, Six6, Ski, Skor1, Slc10a7, Slc12a1, Slc12a2, Slc13a3, Slc20a2, Slc24a3, Slc25a15, Slc25a22, Slc25a37, Slc2a3, Slc35g1, Slc36a1, Slc38a12, Slc39a10, Slc41a2, Slc4a4, Slc4a7, Slc4a8,
Slc6a11, Slc6a4, Slc7a11, Slc7a14, Slc9a6, Slco2a1, Slf2, Slitrk6, Smad2, Smad3, Smad5, Smad7, Smap1, Smarcd2, Smg7, Sms, Smurf1, Smyd5, Snrk, Snx11, Snx16, Snx27, Snx33, Socs6, Son,
Sos1, Sos2, Sox5, Sox6, Sp140, Spaca1, Spag7, Spats2l, Speer4a1, Speer4d, Speg, Spen, Sppl3, Spry4, Spryd3, Spsb4, Sptbn2, Sptlc1, Spty2d1, Srcin1, Srpra, Srrm2, Srsf11, St8sia1, Stambpl1,
Stim1, Stmn1, Stox2, Stpg2, Stradb, Stx1a, Stxbp1, Stxbp3a, Stxbp5, Styx, Sumo3, Supt16, Suz12, Syde1, Syde2, Syndig1, Syne1, Synj1, Synj2, Synrg, Sypl1, Syt4, Syvn1, Tab1, Tab3,
Tacc1, Tacstd2, Tada2a, Taf15, Taf5, Tanc2, Taok1, Tarbp2, Tardbp, Tasp1, Tbl1xr1, Tbp, Tbpl1, Tbx21, Tbx22, Tcaim, Tcerg1l, Tead4, Tet3, Tex14, Tex261, Tfap2a, Tfap2d, Tfap2e, Tfap4,
Tfcp2, Tgfbr3, Tgif2, Thada, Thbd, Tle1, Tle4, Tlk1, Tll1, Tmc1, Tmcc1, Tmed8, Tmem121b, Tmem135, Tmem14a, Tmem154, Tmem183a, Tmem255a, Tmem33, Tmem41a, Tmem74b, Tmem87a, Tmem87b, Tmub2, Tnfaip1,
Tnik, Tnrc6b, Tob2, Tpm2, Tppp3, Tpst1, Tpt1, Trabd2b, Traf3, Trak1, Tram1, Trank1, Treml1, Trim2, Trip10, Trp53inp2, Trpm3, Tsc22d1, Tsc22d2, Tsc22d3, Tspan5, Tspan7, Tspan9, Tspyl2, Ttc14,
Ttc21b, Ttl, Ttpal, Tuba1a, Tuba4a, Tut7, Txlng, Txnrd3, U2af1l4, Ubap1, Ube2j1, Ube2j2, Ube2q1, Ube2v1, Ube4a, Ube4b, Ubfd1, Ubn2, Ubp1, Ubr3, Ubxn10, Uchl5, Uhmk1, Unc119b, Ung,
Usp12, Usp14, Usp19, Usp20, Usp25, Usp42, Usp7, Usp9x, Vamp1, Vamp8, Vapb, Vat1, Vcam1, Vegfa, Vkorc1, Vma21, Vps33b, Vps37c, Vstm2a, Vtcn1, Vwc2l, Wap, Wapl, Wasl, Wbp11,
Wdr47, Wdr82, Wdtc1, Wee1, Whr1, Wnk1, Wnt2b, Wnt3a, Wnt7a, Wsb1, Wwp1, Xpo7, Xpr1, Yipf6, Ypel3, Ythdc1, Ywhah, Ywhaq, Zbtb10, Zbtb18, Zbtb34, Zbtb39, Zbtb43, Zbtb44, Zbtb9,
Zc3h6, Zc3hc1, Zcchc17, Zcchc2, Zcchc3, Zer1, Zfhx3, Zfhx4, Zfp106, Zfp148, Zfp275, Zfp326, Zfp352, Zfp362, Zfp367, Zfp423, Zfp449, Zfp46, Zfp518b, Zfp532, Zfp592, Zfp622, Zfp652, Zfp654, Zfp697,
Zfp831, Zfx, Zhx1, Zkscan1, Zkscan2, Zmat3, Zmym2, Zrsr2, Zswim3, Zyx
